GO0043388 positive regulation of dna binding
Mus musculus, miEAA, miRWalk GO mature

microRNAs (26):
mmu-miR-362-5p, mmu-miR-7b-5p, mmu-let-7e-5p, mmu-miR-106a-5p, mmu-miR-124-3p, mmu-miR-17-5p, mmu-miR-425-5p, mmu-miR-30e-5p, mmu-miR-19b-3p, mmu-miR-15a-5p, mmu-miR-375-3p, mmu-miR-23b-3p, mmu-miR-132-3p, mmu-miR-136-5p, mmu-miR-34b-5p, mmu-let-7e, mmu-miR-92a-3p, mmu-miR-26a-5p, mmu-miR-324-3p, mmu-mir-132, mmu-miR-297a-5p, mmu-miR-340-5p, mmu-miR-20b-5p, mmu-miR-301b-3p, mmu-miR-1a-3p,
mmu-miR-9-5p
